Organism: Homo sapiens
Source: Enrichr library Rummagene transcription factors
Set type: gene sets mined from supplementary tables of open-access papers
Resource: https://rummagene.com/

Genes (55):
ZFPM2, RB1, DDR2, DYNC2H1, CACNA1F, ZNF735, CACNA1B, FAT3, CSMD2, KIAA1210, LRP1, TRERF1, CYP4F11, VWF, TRIM6, LAMA1, HSPG2, ZNF679, SEMA5A, CLSTN2, MYO18B, LAMA3, COL18A1, LRP2, DNAH9,
F5, ZNF486, CYP4F2, WDR81, CENPF, DST, KCNT2, SALL1, ATRX, ZNF722, PPP1R3A, ANK1, GOLGB1, ADGRB1, DOCK11, RELN, AKAP9, USH2A, BRCA1, MYH14, ADGRL3, NBEAL2, PREX1, ZNF506, DNAH7,
PNPLA3, FRAS1, PKHD1L1, CYP4F12, TP53

Gene set: PMC5865663-oncotarget-09-14193-s002.docx-0-Supplementary Table S2 Somatic Mutation Genes Which Are High Frequency In TP53 Signature MT TCGA Data 4 TP53
Study: PMC5865663
